RAB25 (Homo sapiens): relations recorded in MSigDB transcription factor motif sets

RAB25 has its expression controlled by ATF1; ATF2; ATF3; ATF4; CREB1; ELF1; GABPB1; JUN; NHLH1; PAX4; TCF3; TFAP4; XBP1.